MCF7 Nuclear Unclassified 30609389
Homo sapiens, Enrichr library SubCell BarCode

Set type: proteins located in a subcellular compartment
Resource: http://www.subcellbarcode.org/

Genes (429):
ACACB, ACIN1, ACTR6, AEN, AFAP1, AGO2, AGO3, AGO4, AHNAK2, ANAPC10, ANKRD11, APH1B, AQR, ARL6IP6, ASPHD2, ATF4, ATF7, ATM, AURKB, BAZ1A, BCL11B, BCORL1, BPI, BRD9, BRPF1,
BTAF1, BUD23, BUD31, CACUL1, CBX5, CCDC137, CCDC59, CCDC69, CCDC71, CCDC71L, CCM2L, CCNK, CDC42SE1, CDCA7, CDCA8, CDK2AP1, CDK2AP2, CDK8, CDKL5, CDNF, CDPF1, CEBPA, CEBPG, CENPB, CENPF,
CENPK, CENPT, CENPV, CENPW, CFAP20, CHD5, CHD7, CIZ1, CLK1, CMC1, CMSS1, CNOT9, CNPY3, CPB2, CPN1, CPSF4, CRCP, CRNKL1, CSNK1D, CST6, CSTF1, CTDSPL2, DACH1, DAXX, DCLRE1A,
DCP1B, DDX3X, DDX41, DDX49, DDX56, DENND2B, DHX9, DISP2, DKC1, DNMT3B, DOT1L, DPF3, EAPP, EFCAB6, EIF3L, ELAVL1, ELK4, ELOA, ELOVL3, EN2, ENTREP3, ERCC3, ERI2, ESS2, ETFB,
FAM193A, FANCD2, FANCI, FBXO25, FDX1, FDX2, FILIP1, FLYWCH1, FOS, GATA3, GATA6, GGNBP2, GLYR1, GPATCH11, GPATCH4, GPBP1, GTPBP4, H1-3, H2AC21, H2AX, H3-4, HASPIN, HBP1, HIRA, HK1,
HLA-B, HMGN1, HMGN2, HMGN3, HNRNPA1, HNRNPCL1, HNRNPM, HOXC10, HSPA1A, IGFBP5, IKZF2, IKZF5, ILF2, INO80, INO80B, INO80D, INTS11, INTS9, IRX2, ITGB3BP, ITPRIP, ITSN2, JRKL, KAT7, KCTD18,
KDM1B, KDM6B, KIAA1958, KIF2A, KMT5A, KMT5C, KNOP1, KRT31, KRT32, KRT72, KRT73, KRT85, LBP, LEF1, LHX2, LINS1, LMNB1, LMNB2, LMO4, LYAR, MAD2L2, MAFF, MAFK, MAP4K4, MAP7D3,
MARK1, MAU2, MCM3AP, MED20, MED21, MED28, MED29, MED4, MED6, MED9, MICB, MINK1, MLLT10, MPND, MRGBP, MRTO4, MTA2, MTHFSD, MUCL1, MYC, MYPOP, N4BP2L2, NAIF1, NCBP3, NEMP1,
NEMP2, NEURL1B, NKAP, NKAPD1, NLE1, NOL12, NOM1, NOP14, NOVA2, NPAT, NR2C2, NR2F1, NR2F2, NR2F6, NR4A1, NRDE2, NUDT16L1, NUMA1, NUP160, NUP210, NUP35, NUP50, NUP54, NUP85, NUP93,
NUP98, OBI1, ORM2, OVOL2, PAXIP1, PBRM1, PCLAF, PHF13, PHF14, PIBF1, PINX1, PMAIP1, PNO1, POLE, POLR1A, POLR1B, POLR1F, POLR1H, POLR2A, POLR2B, POLR2C, POLR2D, POLR2G, POLR2K, POM121,
POM121C, PPIE, PPIL2, PRDM15, PRDM16, PRDM2, PRPF38A, PRR12, PRR14, PTBP1, PTBP2, PWP1, PYM1, RAB6C, RAD51B, RALYL, RBM14, RBM18, RBM3, RBM48, RBM4B, RBMS1, RBMX, REV3L, REXO1,
RFC4, RFX5, RGPD8, RHOC, RING1, RLF, RLIM, RMDN1, RMP64, RNF111, RNF6, RPP25, RPS19BP1, RPS20, RPS21, RRP9, RTRAF, SAP30L, SCAF1, SCAI, SCAPER, SENP1, SETD5, SETDB2, SF3A1,
SF3B5, SFMBT2, SHROOM3, SMARCA4, SMARCC1, SNRPB2, SNRPD3, SNU13, SOCS7, SPOP, SPOPL, SPOUT1, SRD5A3, SSRP1, STK35, STYK1, SUDS3, SUMO4, SUPT16H, SUV39H1, SUZ12, SYCP1, SYNE3, TADA2A, TASOR,
TBP, TBX3, TCF7L2, TCHH, TEAD1, TENM1, TERF2, TFAP2A, TFDP2, THOC7, TIA1, TIGD2, TINF2, TMA16, TMEM209, TOMM40L, TOR1AIP1, TPST2, TRA2B, TRAIP, TRIM35, TRIM39, TRIM41, TRO, TRUB1,
TSR1, UBN2, UBTF, USB1, USP22, UTY, VEZF1, VPS72, WDR87, WDR89, WTAP, XAB2, XRN2, YEATS4, YJU2B, YTHDC1, YTHDF1, ZBTB17, ZBTB2, ZBTB34, ZBTB38, ZBTB4, ZBTB44, ZBTB7A, ZC3H11A,
ZC3H3, ZCCHC7, ZDBF2, ZFHX3, ZGPAT, ZIC2, ZIC5, ZMYM1, ZMYM3, ZMYM4, ZNF106, ZNF17, ZNF200, ZNF212, ZNF236, ZNF264, ZNF273, ZNF274, ZNF296, ZNF32, ZNF384, ZNF43, ZNF433, ZNF444, ZNF445,
ZNF446, ZNF451, ZNF460, ZNF512B, ZNF548, ZNF552, ZNF557, ZNF584, ZNF597, ZNF600, ZNF614, ZNF623, ZNF646, ZNF658, ZNF664, ZNF669, ZNF691, ZNF711, ZNF740, ZNF75A, ZNF778, ZNF785, ZNF808, ZNF845, ZNF865,
ZNF91, ZNHIT1, ZSCAN29, ZSWIM9
